Organism: Danio rerio
Source: Gene Ontology annotations
Aspect: cellular component
Evidence codes: IBA biological aspect of ancestor; IEA electronic annotation

Genes annotated directly (2):
- si:dkey-239j18.2 (si:dkey-239j18.2): is active in, IBA | located in, IEA
- si:dkey-239j18.3 (si:dkey-239j18.3): is active in, IBA | located in, IEA

Genes annotated directly: located in, IEA (8):
- mfsd8 (major facilitator superfamily domain containing 8)
- mfsd8l1 (major facilitator superfamily domain containing 8-like 1)
- mfsd8l2 (major facilitator superfamily domain containing 8-like 2)
- rb1cc1 (RB1-inducible coiled-coil 1)
- rock2a (rho-associated, coiled-coil containing protein kinase 2a)
- tbc1d12a (TBC1 domain family, member 12a)
- tbc1d12b (TBC1 domain family, member 12b)
- tbc1d14 (TBC1 domain family, member 14)

Genes annotated directly: is active in, IBA (7):
cts12, ctsla, ctslb, ctslb.4, ctss1, ctss2.2, zgc:110239

Further genes annotated to more specific terms (289):
atp6v1c2, tsc2, gpr143, mhc2dhb, gnsb, marchf2, cd68, abca2, cln5, atg4b, sftpbb, spag9a, abca5, fnip2, lmbrd1, snapin, fgf8a, pde1ca, pip4p1a, tex264b, sort1b, gaa, clcn5a, tmem79b, mhc2d8.35a1,
tmem138, vac14, epd, b2m, lamtor1, gla, tmem9, vps18, sidt2, bri3, gabarapb, becn1, gusb, dram2b, ambra1a, ppt2a.1, wdr81, pik3r4, plaat1, tbc1d5, pip4p1b, atp6v0a1b, plekhm1, arl8bb, lamp3,
mapkap1, vmp1, atp6v1c1b, ncoa4, wdr48b, arl8a, psap, osbpl11, atraid, rragd, slc66a1, slc38a7, slc2a6, rragcb, litafd, galca, atp6v1e1a, ap5m1, sgsh, wipi2, znrf2b, pip4p2, lamp1b, meak7, si:ch73-226l13.2,
mhc2d8.46a, arsa, cyb561a3b, slc12a9, slc17a9a, epdl1, slc38a9, vps33b, slc39a14, sar1aa, osbpl10b, tecpr1a, rab44, p2rx4a, ank2a, scarb2b, kcnk6, tm9sf1, rnf167, tbc1d25, rbm47, seh1l, si:ch211-260e23.9, sppl2b, arl8ba,
ctso, hexb, atp6v0d1, pdgfrb, tmem79a, pcsk9, tmem192, sort1a, mcoln1b, tmem106a, vps39, rasef2, ank3b, trip10b, marchf1, tmem163b, wdr24, tbc1d7, osbpl10a, slc7a11, marchf8, si:ch211-202h22.8, si:dkeyp-75b4.8, mfsd1, tmem106ba,
rptor, gpr137ba, mcoln3a, syt7a, jmy, epdl2, depdc5, ank2b, ank3a, wwox, rnf152, zgc:91968, pld3, fnip1, pip4k2ab, mhc2dga, gabarapa, tmem106bb, galcb, borcs8, smurf2, atp6v1g1, snx16, wdr45b, gba1,
tmem163a, laptm4a, mcoln3b, tmem44, galns, si:ch1073-513e17.1, zmp:0000001006, tpp1, snx14, borcs5, trim23, tpcn1, clcn6, tmem175, tspan34b, gpr137bb, map1lc3cl, cyb561a3a, atp6v0ca, wdr48a, eva1ab, kxd1, slc30a2, slc48a1b, atg9b,
borcs7, ppt2a.3, slc11a2, slc46a3, rnaseka, abcb6b, il1b, scarb2c, itm2cb, si:ch73-173p19.2, nbr1a, laptm5, slc48a1a, rnaset2, clcn3, mhc2d8.35b2, nprl3, ppt2b, slc30a4, nbr1b, trip10a, spns1, fyco1a, mhc2dbb, slc37a3,
tcirg1a, rab3gap2, slc15a4, lamtor4, vopp1b, lamp5, arsk, npc2.1, smpd1, syt7b, snap29, abhd6b, uvrag, ifi30b, arsg, vma22, atg5, atp6v0a1a, atp6v1h, hps6, cubn, ccz1, abcb9, atg16l1, kics2,
rnasekb, atp6v1ab, znrf1, lamtor2, ifi30a, si:ch211-202h22.7, mcoln1a, cax2, elapor1, srgn, atp6v0a2a, slc17a5, abhd6a, ambra1b, atg14, optn, b2ml, glmp, man2b2, atp6v1c1a, wdr59, tmem150b, spag9b, sting1, si:dkey-13a21.4,
tp53inp2a, litaf, tmem97, vamp7, vps41, slc7a14a, abcb6a, tial1, sftpba, prcp, atg13, vps33a, kcmf1, si:ch211-202h22.9, man2b1, tmem45b, lamtor3, rab9b, mlst8, lamtor5, tp53inp2b, vopp1a, chid1, atp6ap2, ap5s1,
mios, klhl22, neu3.5, hspa8, lamp2, naga, dpp7, ykt6, mtor, ada, stx17, dram2a, tspan1, mhc2d4b

GO term: vacuole
A closed structure, found only in eukaryotic cells, that is completely surrounded by unit membrane and contains liquid material. Cells contain one or several vacuoles, that may have different functions from each other. Vacuoles have a diverse array of functions. They can act as a storage organelle for nutrients or waste products, as a degradative compartment, as a cost-effective way of increasing cell size, and as a homeostatic regulator controlling both turgor pressure and pH of the cytosol.
Identifier: GO:0005773
Parent terms: is a intracellular membrane-bounded organelle; part of cytoplasm
Child terms with annotated genes: lytic vacuole (241); vacuolar membrane (191); vacuolar lumen (4); autophagosome (40)
